toll-like receptor 8 signaling pathway (GO:0034158)
Homo sapiens, miEAA, GO Annotations indirect mature

microRNAs (12):
hsa-miR-5690, hsa-miR-627-3p, hsa-miR-155-5p, hsa-miR-3685, hsa-miR-6817-3p, hsa-miR-155-3p, hsa-miR-203a-3p, hsa-miR-149-5p, hsa-miR-384, hsa-miR-21-5p, hsa-miR-6715b-3p, hsa-miR-891b
